Organism: Rattus norvegicus
Source: Gene Ontology annotations
Aspect: biological process
Further genes annotated only to more specific terms: 549
Evidence codes: ISO sequence orthology

Genes annotated directly (1):
- Rhpn1 (rhophilin, Rho GTPase binding protein 1): acts upstream of or within, ISO

GO term: plasma membrane bounded cell projection morphogenesis
The process in which the anatomical structures of a plasma membrane bounded cell projection are generated and organized.
Identifier: GO:0120039
Parent terms: is a cell projection morphogenesis
Child terms with annotated genes: neuron projection morphogenesis (544); lamellipodium morphogenesis (8)
